Organism: Homo sapiens
Source: Harmonizome dataset COMPARTMENTS Curated Protein Localization Evidence Scores
Set type: cellular component
Association: protein-cellular component associations by integrating evidence from manual literature curation
Measurement: association by literature curation

Genes (12):
SMARCC2 ACTL6B SMARCA4 SMARCA2 DPF1 DPF3 SMARCD1 SMARCD3 SMARCB1 SMARCE1 SMARCC1 ARID1A

Set: nbaf complex
A SWI/SNF-type complex that is found in post-mitotic neurons, and in human contains actin and proteins encoded by the ARID1A/BAF250A or ARID1B/BAF250B, SMARCD1/BAF60A, SMARCD3/BAF60C, SMARCA2/BRM/BAF190B, SMARCA4/BRG1/BAF190A, SMARCB1/BAF47, SMARCC1/BAF155, SMARCE1/BAF57, SMARCC2/BAF170, DPF1/BAF45B, DPF3/BAF45C, ACTL6B/BAF53B genes. The nBAF complex along with CREST plays a role regulating the activity of genes essential for dendrite growth. (Gene Ontology, GO_0071565)
